Organism: Danio rerio
Source: Alliance of Genome Resources disease annotations
Evidence codes: IEA electronic annotation

Associated genes (2):
- adamts2a (ADAM metallopeptidase with thrombospondin type 1 motif, 2a): implicated via orthology, IEA based on ADAMTS2 (Hsa)
- adamts2b (ADAM metallopeptidase with thrombospondin type 1 motif, 2b): implicated via orthology, IEA based on ADAMTS2 (Hsa)

Disease: Ehlers-Danlos syndrome dermatosparaxis type
An Ehlers-Danlos syndrome that is characterized by severe skin fragility, sagging, redundant skin and that has material basis in mutation in the gene encoding the procollagen protease ADAMTS2 on chromosome 5q35.
Identifier: DOID:0080733
Synonyms: ADAMTS2-RELATED CONDITION; dermatosparaxis; EDS7C; EDS VIIC; Ehlers-Danlos syndrome type VII, autosomal recessive
Parent terms: is a autosomal recessive disease; is a Ehlers-Danlos Syndrome Type 7
